# Increased Cardiac Muscle Contractility MP:0005599

Organism: Mus musculus
Source: Enrichr library MGI Mammalian Phenotype Level 4 2024
Set type: genes associated with a phenotype
Resource: http://www.informatics.jax.org/

Genes (46):
Abcg8, Abitram, Anpep, Ap4e1, Asph, ATP5MF-PTCD1, Avpi1, Baiap2l2, Braf, Calb1, Ccr2, Cdc26, Cldn12, Cmtm3, Csnk1g2, Csrp3, Cyp19a1, Dusp8, Eftud2, Eif4ebp1, Fxyd1, Fzd8, Klf3, Klhl29, Kras,
Leprotl1, Mpp3, Mrps34, Mybpc3, Myh6, Nos3, Pard3b, Pde4d, Pik3cg, Pln, Ppp1r12b, Prdm4, Raf1, Sall3, Sfrp2, Sln, Tbx3, Tnnc1, Ube3c, Vgll4, Zfp93
